CLUH (Homo sapiens): relations recorded in MSigDB transcription factor motif sets

CLUH has its expression controlled by AR; CEBPA; CRX; ESR1; ESRRA; FOXA1; HIF1A; HNF1A; HNF4A; ITGAL; JUN; LEF1; MAX; MYC; NKX2-1; NR1H4; NR6A1; PAX4; PPARA; SF1; SPI1; VDR.